MHC class Ib protein complex
Gallus gallus, Gene Ontology annotations

A transmembrane protein complex composed of a MHC class Ib alpha chain and, in most cases, an invariant beta2-microglobin chain, and with or without a bound peptide or lipid antigen. Class Ib here refers to non-classical class I molecules, such as those of the CD1 or HLA-E gene families.

Identifier: GO:0032398
Parent terms: is a MHC protein complex
Aspect: cellular component
Evidence codes: IEA electronic annotation

Genes annotated directly (1):
- B2M (beta-2-microglobulin): part of, IEA
